Compound: DOBESILIC ACID
Species: Homo sapiens
Database: Probes & Drugs

Targets (5):
- HPGD (15-hydroxyprostaglandin dehydrogenase): biochemical pActivity 4.85
- HIF1A (hypoxia inducible factor 1 subunit alpha): biochemical pActivity 6.4
- PTGS1 (prostaglandin-endoperoxide synthase 1): biochemical pActivity 5.28
- HSD17B10 (hydroxysteroid 17-beta dehydrogenase 10): biochemical pActivity 5.8
- LMNA (lamin A/C): biochemical pActivity 6.85
